cell competition in a multicellular organism
Drosophila melanogaster, Gene Ontology annotations

Competitive interactions within multicellular organisms between cell populations that differ in growth rates, leading to the elimination of the slowest-growing cells.

Identifier: GO:0035212
Parent terms: is a cellular process; is a regulation of growth; part of multicellular organism development
Aspect: biological process
Evidence codes: IMP mutant phenotype

Genes annotated directly (20):
- bam (bag of marbles): involved in, IMP PMID:18371420
- bgcn (benign gonial cell neoplasm): involved in, IMP PMID:18371420
- brk (brinker): involved in, IMP PMID:11961558
- CG11857 (uncharacterized protein): involved in, IMP PMID:38408084
- drpr (draper): involved in, IMP PMID:17574031
- fwe (flower): involved in, IMP PMID:26287461
- JMJD6 (Jumonji domain containing 6): involved in, IMP PMID:17574031
- l(2)gl (lethal (2) giant larvae): involved in, IMP PMID:20644714
- mahj (mahjong): involved in, IMP PMID:20644714
- mbc (myoblast city): involved in, IMP PMID:17574031
- Myc (Myc): involved in, IMP PMID:15066286; IMP PMID:15066287; IMP PMID:20885789
- Pi3K92E (Phosphatidylinositol 3-kinase 92E): involved in, IMP PMID:26287461
- Pten (Phosphatase and tensin homolog): involved in, IMP PMID:26287461
- Rac1 (Rac1): involved in, IMP PMID:17574031
- SCCRO (Squamous cell carcinoma-related oncogene): involved in, IMP PMID:26792857
- shg (shotgun): involved in, IMP PMID:18371420
- spz (spatzle): involved in, IMP PMID:30146479
- Tl (Toll): involved in, IMP PMID:30146479
- WASp (WASp): involved in, IMP PMID:17574031
- yki (yorkie): involved in, IMP PMID:20885789
